# renal glycosuria

Organism: Homo sapiens
Source: Harmonizome dataset DISEASES Text-mining Gene-Disease Association Evidence Scores
Set type: disease
Association: gene-disease associations from automated text-mining of biomedical literature
Measurement: association by text-mining

OMIM mapping confirmed by DO. [SN]. (Human Disease Ontology, DOID_9432)

Genes (25):
SLC5A2 CLCNKA SLC5A1 SLC5A4 TREH BSND INS CLCNKB POMC CLCN5 NOS1 SLC2A1 PHEX TES SLC5A7 AVP SLC2A2 B2M HNF1A HK1 FBXL20 HBB FGF23 ACTB ACTG1
